Organism: Homo sapiens
Source: Harmonizome dataset PFOCR Pathway Figure Associations 2024
Set type: pathway
Association: protein-pathway associations extracted from figures in published literature
Measurement: association by literature curation

Genes (15):
- RAC1 (Rac family small GTPase 1)
- NEK1 (NIMA related kinase 1)
- CBL (Cbl proto-oncogene)
- TEC (tec protein tyrosine kinase)
- SHB (SH2 domain containing adaptor protein B)
- FYN (FYN proto-oncogene, Src family tyrosine kinase)
- CD28 (CD28 molecule)
- LCK (LCK proto-oncogene, Src family tyrosine kinase)
- LAT (linker for activation of T cells)
- ITK (IL2 inducible T cell kinase)
- CRB2 (crumbs cell polarity complex component 2)
- CRP (C-reactive protein)
- NEK2 (NIMA related kinase 2)
- ELK1 (ETS transcription factor ELK1)
- CSK (C-terminal Src kinase)

Set: PMC2262896__F4
TCR signaling pathway (Pathway Figure Optical Character Recognition, )
Study: PMC2262896
Link: https://pfocr.wikipathways.org/figures/PMC2262896__F4.html
